Organism: Homo sapiens
Source: miEAA, miRTarBase mature

microRNAs (2):
hsa-let-7e-5p, hsa-miR-99b-5p

microRNA set: WDR48
